Organism: Caenorhabditis elegans
Source: Alliance of Genome Resources disease annotations
Evidence codes: IEA electronic annotation

Associated genes (1):
- aap-1 (SH2 domain-containing protein): marker via orthology, IEA based on PIK3R1 (Hsa) | implicated via orthology, IEA based on PIK3R1 (Hsa)

Further genes annotated to more specific terms (36):
- ceh-17 (Homeobox protein ceh-17)
- del-4 (Amiloride-sensitive sodium channel)
- gldi-7 (Sodium/potassium-transporting ATPase subunit beta-1-interacting protein)
- amx-1 (Lysine-specific histone demethylase 1B homolog)
- vbh-1 (RNA helicase)
- gst-10 (Glutathione S-transferase P 10;glutathione transferase)
- chaf-1 (Chromatin assembly factor 1 subunit A dimerization domain-containing protein)
- cdk-4 (Cyclin-dependent kinase 4 homolog)
- hmp-2 (Armadillo/beta-catenin-like repeat protein;Beta-catenin-like protein hmp-2)
- hif-1 (Hypoxia-inducible factor 1;PAS domain-containing protein)
- jmjd-2 (Lysine-specific demethylase 4)
- ndk-1 (Nucleoside diphosphate kinase)
- del-1 (Amiloride-sensitive sodium channel subunit alpha;Degenerin del-1)
- mtp-18 (Mitochondrial fission process protein 1)
- let-526 (ARID domain-containing protein)
- dbl-1 (Protein dbl-1)
- elpc-1 (Elongator complex protein 1)
- scd-2 (ALK tyrosine kinase receptor homolog scd-2)
- lgl-1 (Lethal giant larvae homologue 2 domain-containing protein)
- laf-1 (ATP-dependent RNA helicase laf-1)
- mec-10 (Degenerin mec-10)
- met-1 (Histone-lysine N-methyltransferase)
- apr-1 (Adenomatous polyposis coli protein;Adenomatous polyposis coli protein-related protein 1)
- C54G4.4 (Sushi, von Willebrand factor type A, EGF and pentraxin domain-containing protein 1)
- daf-2 (Insulin-like receptor subunit beta;Protein kinase domain-containing protein;receptor protein-tyrosine kinase)
- ptc-1 (Protein patched homolog 1;SSD domain-containing protein)
- unc-8 (Degenerin unc-8)
- ptc-3 (Protein patched homolog 3)
- metr-1 (putative methionine synthase)
- lin-28 (Protein lin-28)
- ver-1 (Protein ver-1)
- agt-1 (Methylated-DNA--protein-cysteine methyltransferase)
- mec-4 (Degenerin mec-4)
- snr-6 (putative small nuclear ribonucleoprotein E)
- unc-104 (Kinesin-like protein unc-104)
- gst-23 (Glutathione S-transferase)

Disease: astroblastoma
A malignant astrocytoma that is characterized by tumor cells with characteristics suggestive of an astrocytic origin (positive for GFAP), arranged perivascularly.
Identifier: DOID:7305
Synonyms: astroblastomas; ependymoastrocytoma; ependymoastrocytomas; neuroepithelial neoplasm; neuroepithelial neoplasms; neuroepithelial tumor
Parent terms: is a neuroectodermal tumor; is a malignant astrocytoma; is a Glandular and Epithelial Neoplasms
Child terms with annotated genes: retinoblastoma (3); Primitive Neuroectodermal Tumors (33)
